Relations of Homo sapiens WNT8B in curated interaction databases, through Pathway Commons

WNT8B interacts with ALOXE3 (BioGRID) [PMID 33961781]; BPIFA1 (BioGRID) [PMID 33961781]; HAL (BioGRID) [PMID 33961781]; RPL18A (IntAct/BioGRID) [PMID 30021884]; SDR9C7 (BioGRID) [PMID 33961781]; TRIM25 (BioGRID) [PMID 29117863]; WLS (IntAct) [PMID 22784633].